microRNA set: WP160 Glycogen Metabolism
Species: Rattus norvegicus
Database: miEAA, miRWalk Pathways mature

microRNAs (1):
- rno-miR-1-3p
